# NAC045 binding targets

Organism: Arabidopsis thaliana
Source: Plant Cistrome DAP-seq (O'Malley et al. 2016)
Assay: DAP-seq on PCR-amplified, unmethylated leaf genomic DNA
Peaks: 6118
Target rule: peak summit from 1,000 bp upstream to 200 bp downstream of the gene start

Genes with a peak near their start (1634):
AT1G62690, AT3G04660, AT2G13500, AT4G25580, AT1G21480, CYP702A3, MYB119, SKIP1, AT3G21130, AT5G65920, FUT11, GCL2, AT3G16851, C2, HOL2, AT3G57680, AT5G54940, GEX1, AT5G23390, AT1G68730, DUO3, AGL89, AT5G39940, AT1G03960, AT5G48690,
CYC1BAT, AT1G48190, AT3G48210, NHL25, AT3G45390, AT2G41473, AT5G54820, AT3G57960, AT4G33610, ERH3, AT4G30880, AT5G15570, AT3G63320, AT3G45670, AT3G08947, AT3G60070, AT2G29360, AT3G01085, NRPB12, AT3G11380, AT3G59840, AT1G07450, AT5G06790, AT5G35660, NAC042,
AT4G35670, OTP86, AT3G15290, AT1G65710, AT1G50080, CYCA3;3, PIMT2, AT1G49900, AT4G26582, AT2G18100, SCRL23, AT3G56410, MIF3, PIPK11, AT2G29250, AT5G28320, DBR1, NAC053, ROC4, ENODL4, AT2G44930, AT4G05240, AT2G18720, AT3G11560, AT4G21770,
AT4G14103, AT1G50100, AT2G34238, AT1G47885, AT5G51540, DPD1, G3Pp3, MAP65-9, AT5G67410, AT5G57730, AT3G05327, AT3G22723, RPL24A, UBC30, AT4G18080, PTEN1, SAMBA, PAP1, AT5G18090, RALFL20, AT5G37320, AT3G52320, AT1G78990, ABCI9, AT1G57630,
AT3G47080, AT2G25510, AT4G22758, AT5G46105, GSL09, SMAP2, VPS20.2, BSK3, WRKY20, AT3G22720, SDH1-2, AT2G26440, CNGC7, AT1G65000, ATSAC1B, TGA9, AT1G24250, AT4G31070, MGD1, AT2G05632, CLE9, CYP96A1, XTH17, AT1G34570, SK42,
GATA23, AT3G01030, AT5G65687, MEE48, ILL5, AT5G37220, MAKR4, AT1G78720, SPP2, AT2G23400, AT5G52940, AT4G09300, DLAH, NDP1, ABAP1, AT1G52780, AT5G38490, AT1G07030, AT5G52270, UBP18, AT4G38500, BPS3, BCS1, AT3G02650, NAC052,
AT4G29905, AT1G55525, RAP2.4, CYP89A9, AT3G51090, AT5G10130, AT3G19615, AT1G15860, AT1G80245, BAP2, BGAL9, AT3G01570, RWA1, REM22, CYP96A14P, AT2G30180, AT2G15880, IRX3, AT2G41950, AT3G19235, AT4G30910, AT1G11850, AT5G52965, AT5G12300, AT5G03452,
PKS2, AT5G57970, FUM2, AT1G49032, AT3G06220, DRP4A, AT2G29790, AT3G02100, AT5G53700, FRS1, EC1.3, AT5G54130, RKD4, AT1G50575, AT1G22885, AT5G49900, AT1G53640, EM1, AT1G38630, AT5G17830, DEG3, DCL4, AT5G36230, AT1G23240, GUT2,
AT5G16360, ALA2, AT4G21630, cPT9, AT4G27595, AT3G29340, AT3G01572, GER1, AT1G08340, RTM3, CKS, AT3G12775, MEB1, MYB49, AT4G33860, AT1G01320, AT2G34890, AT5G07135, AT1G09170, PPR336, XTR6, AT1G35330, AT3G12850, AT1G55460, AT3G13230,
ATG2, AT1G63560, RFC1, AT5G66150, CYP710A3, AT5G56690, AT1G49610, AT3G17620, AT3G20978, APX6, HGO, AT4G19360, AT3G16510, AT5G01470, RLK1, AT3G01313, AT3G45540, AT1G20750, AGL83, AT5G08391, AARE, AT1G13160, AT1G50870, AT5G26100, AT2G21480,
AT3G49970, AT2G34380, AT3G52330, AT3G20220, AT4G28815, PARG2, RUG3, AT2G44390, AT1G23250, AT5G65030, AT1G71015, AT1G54220, AT1G30670, AT5G42490, AT5G52490, CYP96A5, AT3G52350, TY1, AT2G02900, IAA18, MEF14, ML3, CYP71B38, AT1G02570, AT2G42485,
BG3, AT1G64330, AT3G08520, YSL2, AT5G19860, AT5G38386, MAP65-8, NAC073, AT5G02385, AT3G62320, AT1G49110, LCR38, AT2G38790, AT1G01170, BGAL8, AT1G06148, AT5G02460, GH9B16, CYSA, AT4G29030, AT5G41765, AT5G36190, STP6, TMN6, SCPL7,
SYTD, AT1G55680, AT1G67855, AT2G15630, AT2G06908, STH, AT5G53380, GSNAP, AT5G07090, AT4G20095, AT3G06880, AT3G43750, AT5G66070, ATCHX5, AT5G51260, AT1G18490, EBS3, CER7, AT2G21200, AT4G11970, AT4G14225, AT3G04545, PERK11, AT4G37175, AT1G04910,
AT1G16000, AT1G75290, AT1G10340, AT3G55190, AT2G42300, AT5G51110, AT4G33170, AT4G38495, AT2G34170, AT4G08280, AT5G44375, AT2G33300, AT2G28570, AT5G52420, AT5G50230, AT3G07830, AT5G56400, FSD3, MGP4, AT3G50835, AT2G34540, AT3G56360, AIG1, AT3G55680, FRO8,
AT3G52510, ATOEP16-4, AT3G51320, AT4G29710, AT1G53550, AT4G25180, AT2G05330, AT5G26130, AT1G26430, AT1G01630, EMB1270, AT5G55840, CHX16, AT5G38610, AT3G10580, MYBR1, AT5G05910, AT2G40450, AT3G60110, AT2G16586, AT3G53040, AT5G01150, AT3G09550, AT3G11770, ATL63,
CYP86C4, AT4G30310, AT4G28160, ALDH3H1, AT1G61470, AT3G18680, AT4G16050, GA20OX5, LEA7, THO1, AT4G09690, AT3G16350, TPR13, AT4G31615, AT3G26140, AT1G08790, AT5G49780, AT1G59453, AT2G19410, AT3G58250, AT1G02540, AT2G17710, AT4G09970, AGL97, ARI16,
TDX, AT3G48400, AT3G53320, AT2G03610, AT1G11684, AT1G29100, BGLU46, CYP704B1, AT1G12850, AT3G04590, AT3G18670, CDKC;1, AT5G54010, AT1G53705, CYP76C2, UGT74B1, AT1G58037, AT3G52620, AT5G18920, AT3G06750, SDP1, AT1G20180, AT4G02655, AT4G04090, APG5,
AT1G54590, RLP36, ROPGEF10, UGT73C6, AT1G02670, LIN2, WIH3, AT3G15040, AT2G44360, AT1G67856, AT5G21080, AT1G72645, ALA3, AT2G24390, AT5G55060, AT5G57345, AT3G21338, MIR399c, AT3G60080, SVL4, WRKY25, AT3G20680, AT1G51410, MAP1B, iPGAM2,
AT1G57720, AT5G67540, GSTF12, AT4G12065, AT4G17245, AT4G27700, AT2G37150, SKIP3, AT3G60075, LPLAT2, AT5G15690, HO4, AT3G05570, AT3G58420, MIR156h, AT2G34230, AT1G74870, AT2G18721, AT5G11990, AT1G18486, RPS5, AT1G32910, XIE, AT5G18970, AT1G29520,
AT1G19390, AT1G75720, AT3G45220, IRX14, AT4G09100, LTL1, AT1G63535, AT1G33925, BGLU10, CSLB01, AT5G03450, AT1G75260, AT4G05265, AT1G27050, TRM3, AT5G62730, AT2G30505, AT2G01370, AT2G44400, NAT7, MLO13, AT4G13840, AT3G61300, AT1G28650, CNGC15,
RALFL5, AT4G38100, SRF4, RPB5E, AT2G14500, AT2G29930, ENODL9, AT2G29220, AT3G28510, AT1G26390, LUL2, AT1G23510, AT3G59170, AT1G14310, AT3G02590, AT1G60750, AT2G41415, AT4G27290, CAT9, AT4G39838, AT3G57950, AT1G12290, NF-YB3, AT2G10450, APK2A,
AT1G04380, AT1G03660, AT2G41590, AMY1, AT5G24390, AT3G49305, HIR1, AT4G09810, AT3G47180, BAM6, AT1G20520, GAD5, RDUF1, AT1G78520, AT5G56520, AT1G67520, AT5G09560, SNL1, AT2G31345, AT1G27260, HSBP, TPS02, CPK20, AT3G45510, AT4G05380,
AT1G49390, AT1G16225, AT4G03630, AT5G61390, AT1G35350, AT3G52630, RGTA2, AT5G65130, PKS1, AT4G16355, SLK2, XTH3, CRR41, SIP1, AT2G42450, AT4G00840, AT4G00560, AT1G19990, AT1G48400, PTAC16, AT2G36540, AT3G48510, AT5G24080, GAUT12, AT3G12860,
ESP, ANAC087, GPAT5, MIR847, AT2G25360, AT4G04980, AT5G13350, AT5G59250, AT2G23690, AT5G04030, AT4G12115, AT1G56400, XTH13, AT3G24255, SIS3, AT5G25102, scpl29, ACR8, U1.5, AT5G05900, AT4G10596, AT2G37660, AT1G61610, AT5G56560, RIC5,
RR20, YUC8, AT1G19320, AT3G45760, SKIP5, PHB4, KAC2, AT3G54250, FLS5, KRP6, CDC20.5, TFIIB, AT5G37140, AT1G65150, AT1G69630, AT3G12420, PLA2-GAMMA, AT1G34490, AT5G14470, AT3G21570, AT1G19020, EMB2423, AL7, MIOX2, IDH-IV,
RHS14, AT1G08040, AT5G37351, AT2G01023, AT1G11860, AT1G64107, AT5G61400, AT5G16420, AGP12, AT1G77932, AT5G38250, AT4G14530, PUM22, ATL1F, AT4G30790, SRO3, AT5G25320, AT5G46490, AT2G20360, AT2G01021, AT2G01010, FAP3, PRPL11, AT1G60505, AT4G31010,
AT2G23834, AT2G02970, AGC1.5, AT3G05905, AT3G28570, AT4G14190, AT4G17210, AT4G38870, AT1G06645, FDM3, AT3G56580, MEE23, MKK8, AT1G48195, MPK1, SPL5, RIC4, U1A, AT1G28040, THH1, AT4G13680, AT5G01480, AT2G36510, AT4G16095, AT1G24580,
AT1G29580, AT1G30290, AT5G54370, AT1G48610, AT2G27505, NIK1, AT5G10530, PAP28, ABO6, AT5G44960, AT4G38560, SK2, AT3G27865, AT5G10730, AIRP1, AT5G22190, AT1G13200, AT1G09190, AT2G17670, APT1, AT1G65342, AT5G40460, AT4G23580, AT4G28330, ABCA7,
AT2G15325, AAE15, AT4G33150, AT4G25740, AT1G70030, RPS17, AT2G29820, AT3G47660, AT5G33370, KT1, AT1G24575, BLH11, AT3G01316, AT1G76892, CRK13, AT1G48510, NTL, PHS1, ChiC, AT4G12190, AT2G38350, SPPL5, RLP7, AT2G18193, AT4G05494,
AT3G58020, AT1G30910, MC6, AT3G53490, IPT2, AT1G30757, AT1G75870, AT5G03500, PHE1, AT1G61360, AT5G64500, AT3G63290, TASIR-ARF, CYP86C1, EDD1, AT2G15128, AT1G80470, AT2G19750, ARI9, AT3G25590, LigB, AT4G05270, AT4G12940, AT5G58980, AT5G27010,
AT1G58090, AT-HSFA5, AGL103, OBE1, AT2G31410, AT3G49440, KPL, AT5G47590, AT5G44990, AT1G66130, GLTP1, CAT4, AT4G39110, AT4G37860, AT5G44300, AT5G27945, ASL1, AT4G29690, AT3G11285, AT3G11405, AT3G20510, EXO70H1, AT2G18860, AT4G28430, AT1G03990,
AT3G19480, AT5G37200, WAK5, AT1G63530, AT5G46530, AT2G27410, AT1G31550, ATPXG2, AT5G52180, AT3G25550, AT3G48020, AT1G31720, AT1G61420, AT1G65170, AT1G47390, CRR28, AT4G03290, PRXR1, AT2G24310, AT3G62840, GBF2, AT3G30705, AT4G31170, AT2G11778, AT1G67020,
CYP71B9, AT1G79640, AT2G08986, AT2G19080, AT1G31960, DAZ2, AT3G58360, EMB2271, AT2G35420, AT2G29040, AT1G66930, AT3G45500, PMT1, AT5G60070, AT1G67000, AT1G57565, CYP96A4, AT3G26880, AT2G18330, AT2G31390, RALFL24, CDC25, MLP168, RTFL9, AT4G11690,
AT1G21580, AT1G48970, AT4G00600, CLE1, AT5G25430, AT1G78820, AT3G50290, AT4G14370, AT1G32250, AT4G21780, AT3G60560, JAC1, AT3G54130, AT2G36355, AT5G60080, AT1G35420, AT2G20625, AT5G48710, RFL1, AT4G25070, AT1G23530, AT1G30660, AT1G17430, AT3G42180, AT5G39230,
AT5G35640, AT5G48500, AT1G26170, AT2G34300, PRA8, NSP3, RLP20, AT3G14855, AT4G09950, AT3G46260, AT3G51325, AT1G11510, AGL101, AT3G01620, AT4G05260, AT1G66660, AT5G65840, AT4G28150, AT5G09850, AT4G10820, SP1L2, BCA5, AT3G18170, AT4G31460, AT1G32920,
AT2G07213, SK19, UGT76C1, AT3G13010, AT1G04340, DRL1, COBL10, ASN3, GUT15, AT3G54290, AT4G08740, AT3G50400, AT4G39530, AT3G21781, BRH1, CYP96A11, GLP10, AT1G22290, AT2G40860, AT1G33290, AT4G24440, DCAF1, AT1G50890, AT1G09370, AT5G62865,
AT4G00780, TPPH, AT5G54375, AT3G29300, BIP3, MC5, AT5G57960, AT2G42910, MEF22, AT3G61950, AT4G10507, AT1G30890, CYP96A2, TBL43, AT2G26850, NFD4, AT2G37820, AT3G04200, NTL8, AT1G20130, AT3G10320, AT1G55530, AT4G08895, AT1G64020, AT2G34224,
AT2G29780, AT4G35510, AT3G61720, MEF18, AT3G56350, AT5G52901, OPT5, AT1G17620, AT3G58400, RKD2, AT3G45330, AT2G01020, AT3G44780, CA2, AT4G01640, AT1G64010, AT5G33421, AT1G17160, AT3G58220, AT3G56930, GTG1, AT1G07120, AT3G49725, AT1G69480, AT2G19290,
TCH4, AT1G24420, AT5G35950, DBE1, AT2G37470, AT1G50580, RALFL19, AT2G21760, AT3G59330, AT5G61510, AT2G19920, AT3G21000, AT1G72620, GAUT2, AT3G60780, AT2G37160, CRK36, AT3G22030, AT4G36560, NAC064, CEN2, AT1G64563, AT5G64780, IAA31, AT2G35430,
TRXF2, AT2G32130, AT3G01560, AT2G20921, AT4G02870, AT5G01070, AT3G60770, AT3G57460, AT3G17530, AT3G29630, ROPGEF9, CYP709B3, AT1G16860, AT1G19690, ULI3, ANNAT4, AT2G04410, VAG2, AT1G26180, AT5G60290, AT5G24879, AT1G01180, AT3G54000, AT3G18180, AT4G13220,
AT3G11350, RAB28, DMP7, RABC2A, AT5G20440, BUB3.2, CRK30, AT2G03955, GSTF7, SmD3, AT1G24430, THO7, AT1G11240, AT2G33855, DEG9, AT5G08250, AT1G44180, AT5G20885, HCF173, AT4G04690, CRK23, AT1G03230, AT3G21310, DML1, AT5G61360,
AT2G20515, RPT5B, AT5G52480, AT5G24570, SP1L5, TRFL4, GTE3, AT3G07070, AT1G76780, CRF8, TRM6, AT3G46890, AT4G30050, AT1G27270, AT5G60520, AIP3, AT5G52330, AT1G23560, FRS12, AT2G20030, AT5G10660, CRD1, XTH32, AT1G26800, AT3G18120,
AT3G04550, PUB15, GGR, cpHsc70-2, CRL, AT2G16300, AT4G32790, CYP718, VSR5, AT1G55450, AT3G53550, AT1G26410, AT3G09540, AT4G35360, AT3G04600, AT5G55450, AT5G18030, AT5G60310, PERK5, AT2G13640, NAC010, AT1G66920, AT5G14150, AT5G03430, PANC,
AT1G23520, AT3G01324, WOX10, AT1G21327, AT3G44100, AT1G30755, BHLH100, AT4G09120, IAA29, AT5G39480, HDH, GSTU14, HVA22J, AT1G54680, AT1G62045, MPK20, AT3G63360, AT3G56510, CIPK13, AT4G17780, AT2G32645, AT5G10340, TET14, PDLP8, AT5G40880,
AT4G11700, AT3G22440, AT3G24250, AT4G11910, AT5G42010, AT3G05746, AT3G43280, AT5G59540, AT5G25330, AT1G53815, AT1G24030, RALFL32, AT5G38396, AT3G24260, AT3G21400, AT3G41761, FAD5, C/VIF1, TSO1, AT2G25735, EIR1, AT1G02550, SK15, AT1G76200, AT5G02180,
AT3G02670, MAKR6, PTR5, DEG4, AT3G19790, HBT, AT1G29025, XIP1, EDA1, AT5G39390, AT5G05880, AT1G09880, XTH19, CSTF77, PUP3, PSB28, TTG1, AT4G37170, AT2G03565, AT3G15960, AT3G19230, HCD1, NAC083, AT1G21470, AT2G43960,
AT2G43340, AT1G22080, CLE10, AT4G17140, FLA6, AT4G37710, AT5G67040, CYP88A3, AT5G53960, TPX2, AT1G20240, APX3, AT1G29720, RTFL11, AT5G49350, AT5G42203, AT2G35945, ENO1, AT1G27700, AT5G10210, AT4G22754, AT3G08670, AGL51, AT3G59240, AT1G34420,
DSK2, AT1G28000, EMB93, AT5G55055, GH9B5, AT5G43640, AT3G04150, AT3G50190, NRAMP6, AT3G58820, AT4G01760, AT1G75860, AT1G07615, AT4G31620, AT1G10090, UBC29, PAC, AT5G63690, AT5G54365, EMB3006, RUXF, AT2G05635, CYP86C2, AT3G60050, BASL,
PDE247, AT2G25500, SERAT2;1, PRMT10, MLO14, AT1G49350, AT5G53490, AT1G33890, PAM68, J3, AT2G32050, AT5G14510, AT5G10620, AT4G39300, AT1G71940, AT5G55350, AT1G63100, AT1G65130, AT1G20800, AT4G09940, LCR76, AT5G04000, emb2731, RLP55, CSLG1,
AT5G35631, AT1G78940, J20, SGR2, AT1G19310, AT3G58210, AT4G39670, AT2G29870, GRP5, AT1G34480, AT3G41979, OFP3, AT5G57760, AT4G18100, AT4G19820, AT1G58120, AT4G30650, AT4G32785, AT5G47510, AT1G11520, AT1G10800, AT4G16070, ACS8, NADP-ME3, SQS2,
AT5G20060, AT2G32600, AT4G28460, AKR4C8, ABCC7, AT2G38800, AT1G50680, AT4G13820, AT2G05430, AT3G10986, PUM21, AT1G43630, RLM1, ICK1, PAB1, AT3G05060, ABCA3, AT5G67640, GLYI8, PHOT1, AT5G53680, AT5G15110, OFP17, AT3G57020, DRH1,
AT3G08943, CYP706A7, AT1G07190, AT2G02890, AT3G61035, GSTU2, BOR5, AT2G15300, AT5G42850, PPa5, AT5G14990, AT5G43390, AT1G13640, AT5G19473, AT5G55150, AT4G16930, AT2G17740, CAM3, VSR7, MEE39, NAC050, GGPS2, YKT61, AT1G18960, GSTU18,
ABCC10, AT4G16720, AT3G05350, MAP2B, AT5G18160, AT1G80150, AT3G17626, SMB, AT3G04330, AT2G33815, AT3G19508, AT2G29300, EC1.2, RR17, AT1G01390, AT1G32470, AT2G33090, AT1G15800, AT3G46870, AT5G28210, AT4G34220, CRK12, FAR7, AT5G60530, AT5G61890,
PRA1.B4, AT5G04710, SRP2, RR18, AT3G08600, AT1G16858, AT1G67620, SK21, AT4G09440, AT3G56540, AT3G50990, AT1G23710, AT4G16920, HA8, BHLH101, AT1G20170, AT5G04267, AT3G46800, AT1G32160, CPK29, AT3G06890, CPK26, APG8H, AT3G46901, SEC15A,
SK13, AT1G62170, AT4G08730, scpl28, AT1G80230, AT1G73340, AT3G52345, AT1G08125, AT5G54930, TBL19, AT3G57850, AT3G53870, GNA1, AT5G51530, ABCB3, PDLP7, AT2G30840, RLP30, AT2G03460, AT2G42480, SAUR20, CYP71B34, XYLT, AT1G33010, UGD2,
ACYB-2, NRPD1A, AT3G11280, AT1G64680, AT4G17240, CIPK19, AT2G30942, AT1G80320, LCR55, AT1G14270, AT5G44550, AT2G31725, AT4G14615, AT2G15130, CIP4, AT1G52680, NDB3, AT2G28605, AT1G52820, RBOHB, AT1G67410, AT2G29800, AT3G58877, AT1G72130, AT5G22545,
UGT87A2, AT5G05945, CLE42, AT1G65140, AT3G21320, AT5G62970, AT5G55980, UCH3, ARI12, RR19, AT3G06640, RMR1, AT2G34240, AT5G26114, AT5G05230, AT1G31935, AT2G35900, AT5G43520, AT2G43700, AT1G15810, AT5G24880, AT3G11964, HEMA3, AT1G29020, AT4G01130,
AT1G69572, GFAT, GNL2, AT3G44760, AT1G04645, AT5G26300, emb2726, AT5G13340, EXPA10, AT1G17080, G3Pp2, AT1G12855, AT2G34030, AT1G26650, TOP1BETA, AT4G34930, AT1G53930, AT1G67160, XCP2, AT2G44090, AT3G43290, AT4G30872, AT2G41600, AT3G43250, AT4G30030,
AT3G44006, AT1G55040, AT4G08360, AT4G09130, AT5G09770, AT3G44400, UCP2, CAP1, AT5G11490, AT1G05990, AT1G16680, AT1G21340, Tic20-IV, ANX2, AT5G03990, AT4G08351, CHX14, hemf2, PERK14, AT5G14011, AT1G27290, SHT, AT4G39345, CSLB02, AT2G20760,
AT3G28580, ABCA8, AT2G18190, AT1G50690, AT1G66900, AT5G54062, HDG7, IRX6, HIR2, AT3G19055, NACA5, AT2G05360, AT4G17260, AT1G43600, BLH3, AT1G34575, XIC, AT2G24380, AT4G38552, HB2, AT3G16880, AT2G20970, AT3G51360, AT5G60285, AT1G66940,
Phox3, AT5G38390, AT3G56230, PUP6, AT5G03668, XRCC3, AT1G44094, AT4G37409, AT4G24420, AT1G03670, RBL4, AT3G20200, AT3G57800, AT1G12211, AT3G03510, AT2G34530, AT2G29452, AT4G08760, G18F, AT1G61880, AT5G58990, AT2G16810, AT1G26730, AT5G45320, DIR6,
AT1G76770, AT1G42980, AT5G18850, XTH18, AT4G22265, HT1, CYP86C3, AT5G57070, AT5G53260, AT3G58280, AT5G49640, AT3G49051, AT3G51220, AT4G39290, AT1G28700, LRX1, AT3G46340, ASAT1, AT1G58122, AT5G60060, AT1G72760, AT1G79240, MAP65-2, AT1G30350, AT5G52780,
AT2G42470, TSD2, AT1G49280, CCL, AT1G53820, LEA3, AT3G05950, AT1G13920, CAX6, BAG2, AT3G50751, AT1G16770, AT4G20100, AT3G60328, AT3G11385, MAP70-5, AT5G37210, E13L3, AT1G01453, AT4G31330, AT5G59230, AT1G20760, FAB1B, MEE34, AT3G45965,
LpxD1, MIR822, ABCB17, CB5-C, NAC006, AT5G18910, AT1G71780, AT4G15040, AT1G07460, BIO2, PKT4, AT5G25340, AT2G46490, AT1G52220, PPa3, AT4G36420, MBD4, AT4G36790, AT5G42053, AT1G10810, AT5G17980, ERL1, AT1G69790, AT4G11680, AT2G33200,
5PTase12, AT3G50610, RLP50, ENDO5, FIP2, CASP5, KLCR1, AT1G16905, AT4G10010, AT5G47610, AT2G32820, AT1G21790, AT4G02230, AT4G36610, AT5G48510, AT1G52450, AT4G23510, U6-29, AT1G33030, ACA8, MYB120, AT1G50070, CNGC16, RPN8A, AT5G48730,
AT5G25930, AT5G53635, AT3G19240, CM2, AT5G38570, AT4G17990, GIF3, AT5G37050, SAL2

Family: NAC
Product: NAC domain containing protein 45
GEO sample: GSM1925548
